PMC10205041-Table1.doc-0-ACVR1 ACVR1
Homo sapiens, Enrichr library Rummagene kinases

Study: PMC10205041
Set type: gene sets mined from supplementary tables of open-access papers
Resource: https://rummagene.com/

Genes (39):
ALPL, AR, BLM, CCDC134, CHPF, CLRN1, COL6A1, CTSK, DLX5, EHMT1, EYA1, FGF3, GALNS, GORAB, HENMT1, IFT20, ITGB2, KDM6A, KRT6A, KRT6B, KRT6C, LRP4, MEGF8, MYO1H, NOTCH2,
PAX9, PKP1, POLR3B, RAB23, ROR2, SH3PXD2B, SLC39A13, SOX2, STIM1, TERT, TNFRSF11A, TWIST2, VPS4B, ZEB1
